# Primary cilium tip (subcellular location)

Organism: Homo sapiens
Source: Human Protein Atlas

Genes (130):
- TUBB (tubulin beta class I)
- TUBB1 (tubulin beta 1 class VI)
- PTK2 (protein tyrosine kinase 2)
- NECAB1 (N-terminal EF-hand calcium binding protein 1)
- SLAIN2 (SLAIN family member 2)
- SMG6 (SMG6 nonsense mediated mRNA decay factor)
- AXIN1 (axin 1)
- TAF1A (TATA-box binding protein associated factor, RNA polymerase I subunit A)
- PHLPP2 (PH domain and leucine rich repeat protein phosphatase 2)
- ARL6 (ARF like GTPase 6)
- DNAJB13 (DnaJ heat shock protein family (Hsp40) member B13)
- GSTM5 (glutathione S-transferase mu 5)
- TUBB4B (tubulin beta 4B class IVb)
- MYOF (myoferlin)
- INPP5B (inositol polyphosphate-5-phosphatase B)
- TUBB4A (tubulin beta 4A class IVa)
- GSTM2 (glutathione S-transferase mu 2)
- CDKN2A (cyclin dependent kinase inhibitor 2A)
- ENSG00000198211
- WDR54 (WD repeat domain 54)
- ADORA2B (adenosine A2b receptor)
- JAZF1 (JAZF zinc finger 1)
- PITX2 (paired like homeodomain 2)
- CDKN2B (cyclin dependent kinase inhibitor 2B)
- FBXO21 (F-box protein 21)
- PIK3CD (phosphatidylinositol-4,5-bisphosphate 3-kinase catalytic subunit delta)
- PSMA6 (proteasome 20S subunit alpha 6)
- TUBB2A (tubulin beta 2A class IIa)
- GPR50 (G protein-coupled receptor 50)
- DNAH6 (dynein axonemal heavy chain 6)
- GTSE1 (G2 and S-phase expressed 1)
- MINDY3 (MINDY lysine 48 deubiquitinase 3)
- ADNP (activity dependent neuroprotector homeobox)
- KIF7 (kinesin family member 7)
- TTC9C (tetratricopeptide repeat domain 9C)
- ATF6 (activating transcription factor 6)
- PDPK1 (3-phosphoinositide dependent protein kinase 1)
- TUBB6 (tubulin beta 6 class V)
- SYNGAP1 (synaptic Ras GTPase activating protein 1)
- GALNT11 (polypeptide N-acetylgalactosaminyltransferase 11)
- CCRL2 (C-C motif chemokine receptor like 2)
- LCA5 (lebercilin LCA5)
- ANKRD65 (ankyrin repeat domain 65)
- PMM2 (phosphomannomutase 2)
- GLI1 (GLI family zinc finger 1)
- RSC1A1
- EVC2 (EvC ciliary complex subunit 2)
- IFT70A (intraflagellar transport 70A)
- GSTM4 (glutathione S-transferase mu 4)
- CAMK2B (calcium/calmodulin dependent protein kinase II beta)
- GPR183 (G protein-coupled receptor 183)
- XPO1 (exportin 1)
- CFAP221 (cilia and flagella associated protein 221)
- UPF3A (UPF3A regulator of nonsense mediated mRNA decay)
- CAMK2D (calcium/calmodulin dependent protein kinase II delta)
- MVB12B (multivesicular body subunit 12B)
- KIF17 (kinesin family member 17)
- STRADB (STE20 related adaptor beta)
- DRC11 (dynein regulatory complex subunit 11)
- TOLLIP (toll interacting protein)
- C2CD4C (C2 calcium dependent domain containing 4C)
- OPRL1 (opioid related nociceptin receptor 1)
- DDX59 (DEAD-box helicase 59)
- HERC4 (HECT and RLD domain containing E3 ubiquitin protein ligase 4)
- CATSPERZ (catsper channel auxiliary subunit zeta)
- MCHR2 (melanin concentrating hormone receptor 2)
- ST13 (ST13 Hsp70 interacting protein)
- CXCR2 (C-X-C motif chemokine receptor 2)
- DLG4 (discs large MAGUK scaffold protein 4)
- DNAAF6 (dynein axonemal assembly factor 6)
- RPAP3 (RNA polymerase II associated protein 3)
- MAPK3 (mitogen-activated protein kinase 3)
- SCAPER (S-phase cyclin A associated protein in the ER)
- VHL (von Hippel-Lindau tumor suppressor)
- CHD8 (chromodomain helicase DNA binding protein 8)
- MAP2 (microtubule associated protein 2)
- TUBB3 (tubulin beta 3 class III)
- CHRNA3 (cholinergic receptor nicotinic alpha 3 subunit)
- CUEDC2 (CUE domain containing 2)
- CHRM4 (cholinergic receptor muscarinic 4)
- E2F7 (E2F transcription factor 7)
- NTRK2 (neurotrophic receptor tyrosine kinase 2)
- GABBR1 (gamma-aminobutyric acid type B receptor subunit 1)
- RITA1 (RBPJ interacting and tubulin associated 1)
- CHRM3 (cholinergic receptor muscarinic 3)
- PPP2R3B (protein phosphatase 2 regulatory subunit B''beta)
- BBS9 (Bardet-Biedl syndrome 9)
- TGFBR1 (transforming growth factor beta receptor 1)
- SMAD4 (SMAD family member 4)
- STK16 (serine/threonine kinase 16)
- NPHP3 (nephrocystin 3)
- TRIO (trio Rho guanine nucleotide exchange factor)
- NR1H4 (nuclear receptor subfamily 1 group H member 4)
- CUEDC1 (CUE domain containing 1)
- IFT70B (intraflagellar transport 70B)
- GSTM3 (glutathione S-transferase mu 3)
- KIF3B (kinesin family member 3B)
- NUDCD3 (NudC domain containing 3)
- PTPRM (protein tyrosine phosphatase receptor type M)
- PAWR (pro-apoptotic WT1 regulator)
- CCDC183 (coiled-coil domain containing 183)
- RPGRIP1 (RPGR interacting protein 1)
- GSTM1 (glutathione S-transferase mu 1)
- KIF9 (kinesin family member 9)
- GRIN2B (glutamate ionotropic receptor NMDA type subunit 2B)
- AAMP (angio associated migratory cell protein)
- EIF5 (eukaryotic translation initiation factor 5)
- GPRC5A (G protein-coupled receptor class C group 5 member A)
- ZNRF1 (zinc and ring finger 1)
- CAMK2A (calcium/calmodulin dependent protein kinase II alpha)
- UPF2 (UPF2 regulator of nonsense mediated mRNA decay)
- MAPK1 (mitogen-activated protein kinase 1)
- BMP2 (bone morphogenetic protein 2)
- CAMK2G (calcium/calmodulin dependent protein kinase II gamma)
- CREB3 (cAMP responsive element binding protein 3)
- ANKRD13A (ankyrin repeat domain 13A)
- PSMD10 (proteasome 26S subunit, non-ATPase 10)
- ZFAND2B (zinc finger AN1-type containing 2B)
- VCP (valosin containing protein)
- LRRCC1 (leucine rich repeat and coiled-coil centrosomal protein 1)
- BAG5 (BAG cochaperone 5)
- WDR49 (WD repeat domain 49)
- CILK1 (ciliogenesis associated kinase 1)
- TUBB8 (tubulin beta 8 class VIII)
- ABITRAM (actin binding transcription modulator)
- SLC6A14 (solute carrier family 6 member 14)
- CNGA1 (cyclic nucleotide gated channel subunit alpha 1)
- TUBB2B (tubulin beta 2B class IIb)
- TUBB8B (tubulin beta 8B)
- SMG8 (SMG8 nonsense mediated mRNA decay factor)
